Organism: Homo sapiens
Source: DoRothEA, low-confidence levels D and E
Confidence scale: A (highest, curated) to E (lowest, predicted from motifs or co-expression)

Confidence E, negative mode of regulation (206):
SRSF3, ZNF627, ISG20L2, RRAGA, ATP2A2, TIMM10B, NFIL3, TAF5L, H2AZ2, ZBTB21, CFAP97, RYBP, DDX24, PPP1R15B, DCTN4, HIPK1, KBTBD8, SMNDC1, RIOX1, SYNCRIP, RABEP1, OSTM1, LYSMD3, PRKRA, HSPA13,
KPNA6, MIMS1, SLMAP, POLR2K, MSANTD4, G3BP2, RANBP2, SLC25A32, MOB4, SLC4A7, EIF2S1, BCOR, ZBTB11, USP38, EIF2AK3, CREM, COQ10B, DZIP1, SKP1, PLEKHA2, CEBPZ, PDK1, NUP58, ZNF649, PITPNB,
ZNF331, BAZ1B, PSMD10, RNF139, RAB3A, JOSD1, IRF2BPL, FOSL2, ZNF304, SETX, CHMP1B, FUBP3, VPS37A, HNRNPLL, SPTY2D1, SPART, HNRNPH2, HERPUD1, SNAPC5, NKIRAS1, DYRK3, NOL11, TOP1, TSEN15, AMD1,
NGRN, CDADC1, MBD5, NDEL1, RNF11, LARP1B, NR4A2, BABAM2, SLC71A1, NDUFAF4, PDE12, IRGQ, YPEL5, POLR1F, NUS1, DPH3, TAF9B, TMEM39A, RAB28, ODC1, KIAA0232, CHORDC1, FYTTD1, DDIT3, STIP1,
DNAJB6, E2F6, THUMPD3, SPCS3, ARMC8, ZFAND6, CHSY1, MTF1, CMTM6, MTMR9, PTP4A1, UBQLN2, ADO, WDR82, MORF4L2, TOB2, PIGA, NKRF, DNAJC27, DNTTIP2, ID2, MAGEH1, DDX18, USP42, NKX3-1,
TARS1, SLC25A44, DYNLL2, PJA2, YTHDF3, RRN3, ZNF614, EIF4A3, IBTK, SUCO, OGFOD1, PRPS1, MECP2, BCAS2, HOXA10, SDE2, JMJD6, PHF20, SNAPC1, NAA50, UBE2V2, CYCS, DNM1L, DDX6, MTMR6,
PRKAR1A, EMD, NXT1, NUP98, FICD, MAPK1IP1L, PHF20L1, MCMBP, MOAP1, YME1L1, TASOR2, DHX29, KPNA3, NAP1L5, MAPRE1, MRFAP1, FBXO45, NSMCE3, SLC33A1, KLHL15, PAQR3, EOLA2, MIS12, HBS1L, SLC2A3,
MEF2D, CTH, RNF41, ARFGAP3, SAR1A, PSMC6, SMARCA5, TXNDC11, TP53RK, PRMT9, ZFR, CPSF2, AKIRIN1, HCFC2, MAP9, TIPARP, NAF1, HNRNPU, MSH6, LONRF2, MAT2A, PPP1R2, DDX19A, RAB21, RBM12,
USP37, ICE1, RBMXL1, IDI1, UBE2A, NOAZFP

Transcription factor: GZF1 (GDNF inducible zinc finger protein 1)
